# plasma membrane part

Organism: Homo sapiens
Source: Harmonizome dataset LOCATE Curated Protein Localization Annotations
Set type: cellular component
Association: protein-cellular component associations from low-throughput or high-throughput protein localization assays
Measurement: association by data aggregation

Any constituent part of the plasma membrane, the membrane surrounding a cell that separates the cell from its external environment. It consists of a phospholipid bilayer and associated proteins. (Gene Ontology, GO_0044459)

Genes (47):
SLC30A5, CDH2, AQP4, AQP3, GUCY2C, SLC12A2, TSC2, SLC15A1, ZKSCAN8P1, HTR1A, NGFR, HEPH, SLC22A2, CD44, SLC34A2, KCNJ10, SLC7A10, PKD1, MAP4K2, SLC16A1, SLC4A4, SLC5A1, ABCC6, CDH5, KCND2,
EGFR, STXBP2, M6PR, KATNAL2, UPK3A, ATP5F1B, AJAP1, IL6R, PDXDC1, SLCO1B1, KCNJ4, CHRM3, CD58, CDH1, SLC10A1, MOG, SLC38A4, SLC14A2, SCNN1A, ICAM2, APP, KCNJ15

Link: http://locate.imb.uq.edu.au/searchpages/HumanGO:0044459.shtml
